Organism: Homo sapiens
Source: Alliance of Genome Resources disease annotations
Evidence codes: IEA electronic annotation

Associated genes (5):
- IL1A (interleukin 1 alpha): marker via orthology, IEA based on Il1a (Rno)
- CASP3 (caspase 3): marker via orthology, IEA based on Casp3 (Rno)
- CASP6 (caspase 6): marker via orthology, IEA based on Casp6 (Rno)
- CASP9 (caspase 9): marker via orthology, IEA based on Casp9 (Rno)
- CASP7 (caspase 7): marker via orthology, IEA based on Casp7 (Rno)

Disease: endometritis
An endometrial disease that is characterized by inflammation of the endometrium.
Identifier: DOID:1002
Synonyms: endomyometritis
Parent terms: is a pelvic inflammatory disease; is a endometrial disease; is a uterine disease
